SMARCD1 (SWI/SNF related BAF chromatin remodeling complex subunit D1)
Homo sapiens, RegNetwork

Targets (11):
CALCOCO2, CCDC85B, FEZ1, FOS, JUN, KRT15, LDOC1, NR3C1, TNIP2, TP53, USHBP1
